adenylosuccinase lyase deficiency
Xenopus tropicalis, Alliance of Genome Resources disease annotations

An amino acid metabolic disorder that is characterized by microcephaly, aggressive behavior, cerebellar hypoplasia and seizures, has material basis in autosomal recessive inheritance of mutation in the ADSL gene resulting in adenylosuccinate lyase deficiency.

Identifier: DOID:0050762
Synonyms: adenylosuccinase deficiency; adenylosuccinate lyase deficiency; ADSLD; ADSL deficiency; succinylpurinemic autism
Parent terms: is a autistic disorder; is a purine-pyrimidine metabolic disorder; is a amino acid metabolic disorder
Evidence codes: IEA electronic annotation

Associated genes (1):
- adsl (adenylosuccinate lyase): implicated via orthology, IEA based on ADSL (Hsa), adsl-1 (Cel)
